SYNGR4 (Homo sapiens): relations recorded in curated interaction databases

SYNGR4 interacts with GLP1R (BioGRID) [PMID 26272612]; GULP1 (BioGRID) [PMID 33961781].